Organism: Homo sapiens
Source: Harmonizome dataset ClinVar Gene-Phenotype Associations
Set type: phenotype
Association: gene-phenotype associations by crowd-sourced curation
Measurement: genetic association by literature curation

Genes (1):
SOS1

Gene set: Hereditary gingival fibromatosis
Hereditary gingival fibromatosis (HGF) is a rare benign, slowly progressive, non-inflammatory fibrous hyperplasia of the maxillary and mandibular gingivae that generally occurs with the eruption of the permanent (or more rarely the primary) dentition or even at birth. It presents as a localized or generalized, smooth or nodular overgrowth of the gingival tissues of varying severity. It can be isolated, with autosomal dominant inheritance, or as part of a syndrome. (Orphanet Rare Disease Ontology, Orphanet_2024)
Link: http://www.omim.org/entry/135300
